cholecystokinin receptor activity
Drosophila melanogaster, Gene Ontology annotations

Combining with cholecystokinin and transmitting the signal across the membrane by activating an associated G-protein to initiate a change in cell activity. Cholecystokinin can act as a neuropeptide or as a gastrointestinal hormone.

Identifier: GO:0004951
Synonyms: CCK receptor activity
Parent terms: is a G protein-coupled peptide receptor activity
Aspect: molecular function
Evidence codes: IDA direct assay

Shown not to apply (1):
- CCKLR-17D1 (Cholecystokinin-like receptor at 17D1): enables, IDA PMID:11846406
